Organism: Bos taurus
Source: Gene Ontology annotations
Aspect: biological process
Evidence codes: IEA electronic annotation; ISS sequence or structural similarity

Genes annotated directly (3):
- FOXJ1 (forkhead box J1): involved in, IEA
- PKD1 (polycystin 1, transient receptor potential channel interacting): involved in, IEA
- RCN3 (reticulocalbin 3): involved in, ISS

Further genes annotated to more specific terms (3):
GRHL2, NFIB, STRA6

GO term: lung epithelium development
The biological process whose specific outcome is the progression of the lung epithelium from an initial condition to its mature state. This process begins with the formation of lung epithelium and ends with the mature structure. The lung epithelium is the specialized epithelium that lines the inside of the lung.
Identifier: GO:0060428
Synonyms: pulmonary epithelium development
Parent terms: is a epithelium development; part of lung development
Child terms with annotated genes: lung epithelial cell differentiation (2); alveolar primary septum development (1)
